intracellular canaliculus (GO:0046691)
Mus musculus, miEAA, GO Annotations indirect mature

microRNAs (1):
mmu-miR-1905
